Organism: Mus musculus
Source: Mouse Genome Informatics, Mammalian Phenotype annotations of single-gene genotypes

Genes whose perturbation gives this phenotype (10):
- Bdnf (brain derived neurotrophic factor): Bdnf<tm1Gdy>/Bdnf<tm1Gdy> PMID:7746324; Bdnf<tm1Jae>/Bdnf<tm1Jae> PMID:7746325; Bdnf<tm1Lfr>/Bdnf<tm1Lfr> PMID:8137432; 1 more
- Chrd (chordin): Chrd<tm1Emdr>/Chrd<tm1Emdr> PMID:12810603
- Erbb3 (erb-b2 receptor tyrosine kinase 3): Erbb3<tm1Gne>/Erbb3<tm1Gne> PMID:9362461
- Gfra1 (glial cell line derived neurotrophic factor family receptor alpha 1): Gfra1<tm1Rosl>/Gfra1<tm1Rosl> PMID:9697851
- Nrg1 (neuregulin 1): Nrg1<tm1Cbm>/Nrg1<tm1Cbm> PMID:7477375; Nrg1<tm1Zhou>/Nrg1<tm1Zhou> PMID:9789034; Nrg1<tm2Cbm>/Nrg1<tm2Cbm> PMID:7477375
- Ntf3 (neurotrophin 3): Ntf3<tm1Par>/Ntf3<tm1Par> PMID:9364058; Ntf3<tm1Par>/Ntf3<tm1Par> PMID:9405689
- Ntf5 (neurotrophin 5): Ntf5<tm1Gdy>/Ntf5<tm1Gdy> PMID:7746324; Ntf5<tm1Jae>/Ntf5<tm1Jae> PMID:7746325
- Ntrk2 (neurotrophic tyrosine kinase, receptor, type 2): Ntrk2<tm1Lfp>/Ntrk2<tm1Lfp> PMID:12654337; Ntrk2<tm1Bbd>/Ntrk2<tm1Bbd> PMID:12654337
- Ntrk3 (neurotrophic tyrosine kinase, receptor, type 3): Ntrk3<tm1Par>/Ntrk3<tm1Par> PMID:9405689
- Phox2a (paired-like homeobox 2a): Phox2a<tm1.1Sgu>/Phox2a<tm1.1Sgu> PMID:10882479; Phox2a<tm1Jbr>/Phox2a<tm1Jbr> PMID:9115735

Phenotype: small petrosal ganglion
reduced size of the lower group of sensory neuron cell bodies associated with the glossopharyngeal nerve
Identifier: MP:0001085
Synonyms: reduced petrosal ganglion size; small extracraniale ganglion; small inferior glossopharyngeal ganglion; small inferior glossopharyngeal ganglion of the glossopharyngeal (IX) nerve; small petrosal ganglia
Parent terms: is a abnormal petrosal ganglion morphology
